GO term: response to endoplasmic reticulum stress
Species: Dictyostelium discoideum
Database: Gene Ontology annotations
Description: Any process that results in a change in state or activity of a cell (in terms of movement, secretion, enzyme production, gene expression, etc.) as a result of a stress acting at the endoplasmic reticulum. ER stress usually results from the accumulation of unfolded or misfolded proteins in the ER lumen.
Identifier: GO:0034976
Synonyms: cellular response to endoplasmic reticulum stress; ER stress response; response to ER stress
Parent terms: is a cellular response to stress
Child terms with annotated genes: endoplasmic reticulum unfolded protein response (28); ERAD pathway (42)
Aspect: biological process
Evidence codes: IBA biological aspect of ancestor

Genes annotated directly: involved in, IBA (10):
- ufc1 (ubiquitin-like post-translational modifier)
- pdi2 (protein disulfide isomerase)
- ufm1 (ubiquitin-like Ufm1 family protein)
- DDB_G0275025 (hypothetical protein)
- DDB_G0283667 (hypothetical protein)
- DDB_G0274887 (hypothetical protein)
- DDB_G0288325 (UPF0197 transmembrane protein)
- DDB_G0271700 (thioredoxin-like protein)
- DDB_G0280773 (hypothetical protein)
- DDB_G0293378 (hypothetical protein)

Further genes annotated to more specific terms (64):
irlA DDB_G0292918 DDB_G0280423 yod1 DDB_G0288849 derl1 DDB_G0282185 nosA DDB_G0276445 irlE DDB_G0281369 DDB_G0269430 DDB_G0278979 bzpC DDB_G0268746 DDB_G0278441 irlD DDB_G0282241 ufd1 irlB-2 DDB_G0268754 DDB_G0275851 DDB_G0282845 grp94 DDB_G0284391
DDB_G0284393 DDB_G0275951 DDB_G0282025 DDB_G0287847 DDB_G0277573 DDB_G0286511 crtA DDB_G0288007 npl4 DDB_G0270160 DDB_G0270552 DDB_G0284969 bzpL irlF-1 DDB_G0287745 irlB-1 DDB_G0294380 DDB_G0287543 DDB_G0284395 DDB_G0269432 DDB_G0293170 DDB_G0285705 DDB_G0277051 DDB_G0272983 derl2
DDB_G0270746 DDB_G0291259 ireA DDB_G0285333 vmp1 DDB_G0283971 cnxA DDB_G0285587 wdr45l irlF-2 irlC psmC6 DDB_G0275381 DDB_G0282215
